microRNA set: positive regulation of cardiac muscle cell proliferation (GO:0060045)
Species: Homo sapiens
Database: miEAA, GO Annotations mature

microRNAs (8):
hsa-miR-199a-3p hsa-miR-199b-3p hsa-miR-19b-3p hsa-miR-204-5p hsa-miR-222-3p hsa-miR-509-3p hsa-miR-548c-3p hsa-miR-590-3p
